Structure: heart ventricle (part 1 of 3)
Species: Mus musculus
Database: Alliance of Genome Resources curated wild-type expression
Identifier: EMAPA:17331
Parent terms: part of heart
Child terms with annotated genes: bulbar ridge (3); interventricular septum (99); interventricular groove (7); heart left ventricle (176); heart right ventricle (158); trabeculae carneae (20); ventricle endocardial lining (60); ventricle cardiac muscle (231); chordae tendinae (8); heart ventricle wall (14); heart ventricle papillary muscle (2); ventricle compact myocardium (3)
Aspect: anatomical structure

Genes expressed here (1342):
- Kcne1: (TS21, knock-in reporter) PMID:12741710; (TS22, RNA in situ) PMID:14681479; 3 more
- Ptbp2: (TS22, RNA in situ) PMID:14681479
- Bambi: (TS22, RNA in situ) PMID:14681479
- Pitx1: (TS22, RNA in situ) PMID:14681479
- Adcy4: (TS22, RNA in situ) PMID:14681479
- Prkcz: (TS22, RNA in situ) PMID:14681479
- Glud1: (TS22, RNA in situ) PMID:14681479
- Gpx4: (TS20, RNA in situ) PMID:16458079; (TS19, RNA in situ) PMID:16458079
- Pde5a: (TS22, RNA in situ) PMID:14681479
- Pomt1: (TS21, RNA in situ) PMID:17456771
- Pgrmc1: (TS22, RNA in situ) PMID:14681479
- Dmtf1: (TS21, RT-PCR) PMID:26586428
- Tmem176b: (TS22, RNA in situ) PMID:14681479
- Zfp423: (TS22, RNA in situ) PMID:17953485; (TS22, RNA in situ) PMID:14681479
- Scn3b: (TS28, RT-PCR) PMID:16985003; (TS27, RT-PCR) PMID:16985003; 1 more
- Pofut2 (protein O-fucosyltransferase 2): (TS22, RNA in situ) PMID:14681479; (TS22, RNA in situ) PMID:12466854
- Adamts1 (ADAM metallopeptidase with thrombospondin type 1 motif 1): (TS22, RNA in situ) PMID:14681479
- Ahcy: (TS22, RNA in situ) PMID:14681479
- Lmo2: (TS22, RNA in situ) PMID:14681479
- Cars1: (TS22, RNA in situ) PMID:14681479
- Gch1: (TS22, RNA in situ) PMID:14681479
- Pex14: (TS22, RNA in situ) PMID:14681479
- Osbpl8: (TS23, RNA in situ) PMID:21267068
- Gnao1: (TS19, immunohistochemistry) PMID:8078103
- Tgfbi: (TS23, RNA in situ) PMID:21267068
- Gapdh (glyceraldehyde-3-phosphate dehydrogenase): (TS22, RNA in situ) PMID:14681479
- Ubash3a: (TS22, RNA in situ) PMID:12466854
- Nog: (TS20, knock-in reporter) PMID:17218603; (TS19, knock-in reporter) PMID:17218603
- Cd80 (CD80 antigen): (TS23, RNA in situ) PMID:21267068
- Tesk2: (TS22, RNA in situ) PMID:14681479
- Polr1e: (TS22, RNA in situ) PMID:14681479
- Nppa: (TS23, RNA in situ) PMID:21267068; (TS27, RNA in situ) PMID:2962900; 11 more
- Dlat: (TS22, RNA in situ) PMID:14681479
- Zfp788: (TS22, RNA in situ) PMID:14681479
- Hk1: (TS22, RNA in situ) PMID:14681479
- Actc1: (TS22, RNA in situ) PMID:14681479; (TS20, RNA in situ) PMID:8404540; 2 more
- Galnt17: (TS22, RNA in situ) PMID:14681479
- Tbx5: (TS22, RNA in situ) PMID:16894625; (TS20, RNA in situ) PMID:8853987; 2 more
- Aass: (TS22, RNA in situ) PMID:14681479
- Cdk6: (TS27, RT-PCR) PMID:33179102; (TS24, RT-PCR) PMID:33179102; 1 more
- Tpcn1: (TS28, RT-PCR) PMID:19557428
- Gja5: (TS23, RNA in situ) PMID:21267068; (TS27, western) PMID:11922902; 9 more
- Prkag3: (TS19, immunohistochemistry) PMID:22683324; (TS20, immunohistochemistry) PMID:22683324
- Stam2: (TS25, knock-in reporter) PMID:22143071; (TS24, RNA in situ) PMID:22143071; 7 more
- Pde9a: (TS22, RNA in situ) PMID:14681479
- Gmps (guanine monophosphate synthetase): (TS22, RNA in situ) PMID:14681479
- Sirt1: (TS22, immunohistochemistry) PMID:14706864; (TS20, immunohistochemistry) PMID:14706864; 1 more
- Cnot6: (TS22, RNA in situ) PMID:14681479
- Tnni3: (TS28, northern) PMID:14963485; (TS27, western) PMID:31573406; 4 more
- E2f3 (E2F transcription factor 3): (TS22, RNA in situ) PMID:14681479
- Slc26a10: (TS22, RNA in situ) PMID:14681479
- Cox5b-ps (cytochrome c oxidase subunit 5B, pseudogene): (TS22, RNA in situ) PMID:14681479
- Nr4a2: (TS22, RNA in situ) PMID:14681479
- Mki67: (TS22, RNA in situ) PMID:14681479
- Txnip: (TS22, RNA in situ) PMID:14681479
- Slc40a1: (TS28, knock-in reporter)
- Cxcr4: (TS20, RNA in situ) PMID:10479460
- Penk: (TS22, RNA in situ) PMID:14681479
- Trp53bp2 (transformation related protein 53 binding protein 2): (TS22, RNA in situ) PMID:14681479
- Ptprm: (TS22, RNA in situ) PMID:14681479; (TS20, knock-in reporter) PMID:12895029
- Kcnj8: (TS27, RT-PCR) PMID:16985003; (TS28, RT-PCR) PMID:16985003; 1 more
- Calcb: (TS22, RNA in situ) PMID:14681479
- Gaa: (TS28, RNA in situ) PMID:10233847
- Uqcrb: (TS22, RNA in situ) PMID:14681479
- Cdhr1: (TS22, RNA in situ) PMID:16894625
- Elk1 (ETS transcription factor ELK1): (TS22, RNA in situ) PMID:14681479
- Hif1a: (TS21, RNA in situ) PMID:9545558; (TS28, northern) PMID:11304494
- Ctf1: (TS23, immunohistochemistry) PMID:8625793; (TS21, immunohistochemistry) PMID:8625793; 1 more
- Acvrl1: (TS28, knock-in reporter)
- Pla2g12a: (TS22, RNA in situ) PMID:14681479
- Arg2: (TS22, RNA in situ) PMID:14681479
- Med14: (TS22, RNA in situ) PMID:14681479
- Cbx1: (TS22, RNA in situ) PMID:14681479
- Fgfr3: (TS22, RNA in situ) PMID:14681479
- Bcl11b (B cell leukemia/lymphoma 11B): (TS26, western) PMID:42653204; (TS22, western) PMID:42653204; 2 more
- Me3: (TS22, RNA in situ) PMID:14681479
- Tmprss3: (TS22, RNA in situ) PMID:12466854
- Sdhc: (TS22, RNA in situ) PMID:14681479
- Kcnb1: (TS25, RT-PCR) PMID:16985003; (TS27, RT-PCR) PMID:16985003; 1 more
- Tpi1 (triosephosphate isomerase 1): (TS22, RNA in situ) PMID:14681479
- Tcf7l1 (transcription factor 7 like 1 (T cell specific, HMG box)): (TS22, RNA in situ) PMID:14681479
- Hsf2: (TS19, immunohistochemistry) PMID:11032181
- Fxr1: (TS21, RT-PCR) PMID:26586428
- Klhl41: (TS28, northern) PMID:28826497; (TS28, RT-PCR) PMID:28826497
- Dcn: (TS22, RNA in situ) PMID:14681479
- Cstb (cystatin B): (TS22, RNA in situ) PMID:14681479; (TS22, RNA in situ) PMID:12466854
- Trim25: (TS22, RNA in situ) PMID:14681479
- Acox2: (TS23, RNA in situ) PMID:21267068
- Rhox5 (reproductive homeobox 5): (TS23, RNA in situ) PMID:21267068; (TS22, RNA in situ) PMID:14681479
- Hcn4: (TS27, RT-PCR) PMID:16985003; (TS25, RT-PCR) PMID:16985003; 2 more
- Prkce (protein kinase C, epsilon): (TS26, western) PMID:11668067; (TS28, western) PMID:11668067; 1 more
- Enc1: (TS22, RNA in situ) PMID:14681479
- Atp6v0a1: (TS22, RNA in situ) PMID:14681479
- Kcnn4: (TS22, RNA in situ) PMID:14681479
- Hdc: (TS23, RNA in situ) PMID:21267068; (TS22, RNA in situ) PMID:14681479
- Myocd: (TS22, RNA in situ) PMID:12640126; (TS19, RNA in situ) PMID:12640126; 3 more
- Acsl1 (acyl-CoA synthetase long-chain family member 1): (TS22, RNA in situ) PMID:14681479
- Cdh2: (TS22, RNA in situ) PMID:14681479
- Fh1: (TS22, RNA in situ) PMID:14681479
- Ppm1f: (TS28, knock-in reporter)
- Pdlim7: (TS21, knock-in reporter) PMID:24278323; (TS19, knock-in reporter) PMID:24278323
- Eno3: (TS22, RNA in situ) PMID:14681479
- Tle1: (TS22, RNA in situ) PMID:14681479
- Dll1: (TS22, RNA in situ) PMID:14681479
- Cdh3 (cadherin 3): (TS22, RNA in situ) PMID:14681479
- Uqcrc2: (TS22, RNA in situ) PMID:14681479
- Tnc: (TS23, RNA in situ) PMID:21267068
- Itga2: (TS19, immunohistochemistry) PMID:7521231
- Hsd3b4: (TS22, RNA in situ) PMID:14681479
- Gm20186: (TS22, RNA in situ) PMID:14681479
- Adamts5: (TS22, RNA in situ) PMID:14681479; (TS28, knock-in reporter)
- Coxfa4l2: (TS22, RNA in situ) PMID:14681479
- Mrpl22: (TS19, RT-PCR) PMID:31366290
- Coa5: (TS23, RNA in situ) PMID:21267068
- Pfkp: (TS23, RNA in situ) PMID:21267068; (TS22, RNA in situ) PMID:14681479
- Bcl2a1a: (TS23, RNA in situ) PMID:21267068
- Atoh8: (TS19, RNA in situ) PMID:25578518; (TS20, RNA in situ) PMID:25578518; 1 more
- Birc5: (TS22, RNA in situ) PMID:14681479
- Cerk: (TS22, RNA in situ) PMID:14681479
- Aco2 (aconitase 2, mitochondrial): (TS22, RNA in situ) PMID:14681479; (TS23, RNA in situ) PMID:21267068
- Slc35g2 (solute carrier family 35, member G2): (TS23, RNA in situ) PMID:21267068
- Plcz1: (TS22, RNA in situ) PMID:14681479
- Vldlr: (TS22, RNA in situ) PMID:14681479
- Cxcr2: (TS20, immunohistochemistry) PMID:11444905; (TS19, immunohistochemistry) PMID:11444905; 2 more
- Hepacam: (TS22, RNA in situ) PMID:14681479; (TS22, RNA in situ) PMID:17953485
- Mylk3: (TS23, RNA in situ) PMID:21267068
- Rbm20: (TS23, RNA in situ) PMID:21267068
- Pax6: (TS22, RNA in situ) PMID:17953485
- Dmd: (TS23, western) PMID:31573406; (TS28, western) PMID:31573406; 2 more
- Sgk3: (TS22, RNA in situ) PMID:14681479
- Eno1: (TS22, RNA in situ) PMID:14681479
- D6Ertd474e (DNA segment, Chr 6, ERATO Doi 474, expressed): (TS23, RNA in situ) PMID:21267068
- Cdh5 (cadherin 5): (TS19, RNA in situ) PMID:8555485; (TS22, RNA in situ) PMID:14681479
- Prrx1: (TS22, RNA in situ) PMID:14681479; (TS28, RT-PCR) PMID:34092116
- Cpd: (TS22, RNA in situ) PMID:14681479
- Cnih1: (TS22, RNA in situ) PMID:14681479
- Sfn: (TS22, RNA in situ) PMID:14681479
- Vhl: (TS21, RNA in situ) PMID:8521303; (TS24, RNA in situ) PMID:8521303
- Bmp10 (bone morphogenetic protein 10): (TS21, RNA in situ) PMID:10072785; (TS22, RNA in situ) PMID:10072785; 3 more
- Dld: (TS22, RNA in situ) PMID:14681479
- Rasl10b: (TS28, RT-PCR) PMID:17984325
- Kif11: (TS22, RNA in situ) PMID:14681479
- Setmar (SET domain without mariner transposase fusion): (TS22, RNA in situ) PMID:14681479
- Lrrfip1: (TS26, RT-PCR) PMID:26586428; (TS21, RT-PCR) PMID:26586428; 1 more
- Dkk2: (TS22, RNA in situ) PMID:14681479
- Tmem248: (TS23, RNA in situ) PMID:21267068
- Itpa: (TS22, RNA in situ) PMID:14681479
- Rfesd: (TS23, RNA in situ) PMID:21267068
- Ak1: (TS22, RNA in situ) PMID:14681479
- Erbb2: (TS21, western) PMID:15582777; (TS23, RNA in situ) PMID:21267068
- Efna1: (TS22, RNA in situ) PMID:14681479
- Syt2: (TS22, RNA in situ) PMID:14681479
- Vegfb: (TS28, RNA in situ) PMID:8602835
- Tomm70a: (TS22, RNA in situ) PMID:14681479
- Dgkg: (TS22, RNA in situ) PMID:14681479
- Cbr1: (TS22, RNA in situ) PMID:12466854
- Lta4h: (TS22, RNA in situ) PMID:14681479
- Ascl2: (TS22, RNA in situ) PMID:14681479
- Sulf2: (TS22, RNA in situ) PMID:17116694
- Vcam1: (TS19, RT-PCR) PMID:15582777
- Vcan: (TS23, immunohistochemistry) PMID:21749862
- Cox6b1 (cytochrome c oxidase, subunit 6B1): (TS22, RNA in situ) PMID:14681479
- Dlk1: (TS22, RNA in situ) PMID:14681479
- Slc38a10: (TS22, RNA in situ) PMID:14681479
- Plekha7: (TS23, RNA in situ) PMID:21267068
- Eppk1: (TS23, RNA in situ) PMID:21267068
- Fzd1: (TS22, RNA in situ) PMID:14681479; (TS28, knock-in reporter)
- Heatr5a: (TS23, RNA in situ) PMID:21267068
- Cdk5: (TS22, RNA in situ) PMID:14681479
- Ddo: (TS22, RNA in situ) PMID:14681479
- Six2: (TS22, RNA in situ) PMID:14681479
- Nppb (natriuretic peptide type B): (TS23, RNA in situ) PMID:21267068
- Oscp1: (TS23, RNA in situ) PMID:21267068
- Kifc1: (TS22, RNA in situ) PMID:14681479
- Pold1: (TS22, RNA in situ) PMID:14681479
- Tnni1: (TS20, RT-PCR) PMID:23369715
- Nnt: (TS22, RNA in situ) PMID:14681479
- Extl3: (TS22, RNA in situ) PMID:14681479
- Kifap3: (TS28, RT-PCR) PMID:34092116
- Ptch2: (TS28, knock-in reporter)
- Atp2a1: (TS28, RT-PCR) PMID:22140091
- Ripply3: (TS22, RNA in situ) PMID:12466854
- Degs1: (TS22, RNA in situ) PMID:14681479
- Ccnl2: (TS22, RNA in situ) PMID:14681479
- Cdkn1b: (TS26, western) PMID:24380855; (TS20, western) PMID:24380855; 4 more
- Frzb: (TS22, RNA in situ) PMID:14681479
- Ptprd: (TS22, RNA in situ) PMID:14681479
- Mupc: (TS22, RNA in situ) PMID:14681479
- Mapk6: (TS22, RNA in situ) PMID:14681479
- Lpl: (TS22, RNA in situ) PMID:14681479; (TS23, RNA in situ) PMID:21267068
- Ktn1: (TS21, RT-PCR) PMID:26586428
- Tcf4: (TS22, RNA in situ) PMID:14681479
- Sap30l: (TS19, RT-PCR) PMID:31366290
- Asb2: (TS23, RNA in situ) PMID:21267068
- Bmp4: (TS22, RNA in situ) PMID:14681479
- Hagh: (TS22, RNA in situ) PMID:14681479
- Ldha: (TS22, RNA in situ) PMID:14681479
- Nexn: (TS23, RNA in situ) PMID:21267068; (TS25, immunohistochemistry) PMID:24866383
- Kcnd2: (TS28, RT-PCR) PMID:16985003; (TS25, RT-PCR) PMID:16985003; 1 more
- Sbf2: (TS20, RNA in situ) PMID:16750429
- Maob: (TS23, immunohistochemistry) PMID:12900932; (TS19, RNA in situ) PMID:12900932
- Pip5k1c: (TS22, immunohistochemistry) PMID:38275211; (TS23, RNA in situ) PMID:21267068; 1 more
- Casq2: (TS27, western) PMID:31573406; (TS28, western) PMID:14963485; 2 more
- Cd81: (TS22, RNA in situ) PMID:14681479
- Ogt: (TS22, RNA in situ) PMID:14681479
- Map1lc3b: (TS19, RNA in situ) PMID:18069693
- Suv39h2: (TS22, RNA in situ) PMID:14681479
- Gsk3b: (TS21, western) PMID:15582777; (TS28, knock-in reporter)
- Gpx3: (TS24, RNA in situ) PMID:9508085; (TS22, RNA in situ) PMID:14681479
- Map2k2: (TS22, RNA in situ) PMID:14681479
- Csrp3: (TS28, northern) PMID:9815145; (TS28, northern) PMID:14963485; 3 more
- Pcdha: (TS22, RNA in situ) PMID:14681479
- Prkd1: (TS22, RNA in situ) PMID:16377259
- S100a1 (S100 calcium binding protein A1): (TS23, RNA in situ) PMID:21267068
- Ndufs3: (TS22, RNA in situ) PMID:14681479
- Bsg: (TS23, RNA in situ) PMID:9639355; (TS21, RNA in situ) PMID:9639355
- Got2: (TS22, RNA in situ) PMID:14681479
- Cdh6: (TS22, RNA in situ) PMID:14681479
- Casz1: (TS22, knock-in reporter) PMID:25190801
- Wt1: (TS21, immunohistochemistry) PMID:10101119; (TS22, RNA in situ) PMID:14681479
- Lmod2: (TS23, RNA in situ) PMID:21267068
- Shh: (TS22, RNA in situ) PMID:14681479
- Tgif2: (TS20, RNA in situ) PMID:15749073
- Iigp1: (TS22, RNA in situ) PMID:14681479
- Avp: (TS22, RNA in situ) PMID:14681479; (TS22, RNA in situ) PMID:17953485
- Erh: (TS22, RNA in situ) PMID:14681479
- Kcna7 (potassium voltage-gated channel, shaker-related subfamily, member 7): (TS27, RT-PCR) PMID:16985003; (TS25, RT-PCR) PMID:16985003; 1 more
- Pus3: (TS23, RNA in situ) PMID:21267068
- Slc6a11: (TS23, RNA in situ) PMID:21267068
- Numb: (TS23, RNA in situ) PMID:21267068
- Igf2r: (TS19, RNA in situ) PMID:1319896
- Parva: (TS22, RNA in situ) PMID:14681479
- Mcm7: (TS22, RNA in situ) PMID:14681479
- Rnf149: (TS22, RNA in situ) PMID:14681479
- Ndrg2: (TS20, immunohistochemistry) PMID:16520977; (TS22, immunohistochemistry) PMID:16520977; 4 more
- Cacna1s: (TS28, RT-PCR) PMID:22140091
- Adcy6: (TS22, RNA in situ) PMID:14681479
- Cd38: (TS22, RNA in situ) PMID:14681479
- Anp32a: (TS22, RNA in situ) PMID:14681479
- Hes3: (TS22, RNA in situ) PMID:14681479
- Pld3: (TS22, RNA in situ) PMID:14681479
- Ctnna1: (TS22, RNA in situ) PMID:14681479
- Cox7a2: (TS22, RNA in situ) PMID:14681479
- Pde6d: (TS22, RNA in situ) PMID:14681479
- Mtus2 (microtubule associated tumor suppressor candidate 2): (TS23, RNA in situ) PMID:21267068
- Slc2a4: (TS20, immunohistochemistry) PMID:35237793
- Chaf1b: (TS22, RNA in situ) PMID:14681479; (TS22, RNA in situ) PMID:12466854
- Art1: (TS22, RNA in situ) PMID:14681479; (TS23, RNA in situ) PMID:21267068
- Dkk3: (TS22, RNA in situ) PMID:14681479
- Ncam2: (TS22, RNA in situ) PMID:14681479
- Nos3: (TS22, RNA in situ) PMID:14681479
- Palld: (TS19, RNA in situ) PMID:18924229
- Cdh8 (cadherin 8): (TS22, RNA in situ) PMID:14681479; (TS22, RNA in situ) PMID:17953485
- Cfl2: (TS23, northern) PMID:10813634; (TS28, northern) PMID:10813634; 2 more
- Polr2l: (TS22, RNA in situ) PMID:14681479
- Cited2 (Cbp/p300-interacting transactivator, with Glu/Asp-rich carboxy-terminal domain, 2): (TS22, RNA in situ) PMID:14681479
- Bicral: (TS22, RNA in situ) PMID:14681479
- Nkx3-2: (TS22, RNA in situ) PMID:14681479
- Pcyt2: (TS22, RNA in situ) PMID:14681479
- Adarb2: (TS23, RNA in situ) PMID:21267068; (TS22, RNA in situ) PMID:14681479
- Cox5b: (TS22, RNA in situ) PMID:14681479
- Pam: (TS23, RNA in situ) PMID:21267068
- Bclaf1: (TS21, RT-PCR) PMID:26586428
- Syna: (TS23, RNA in situ) PMID:21267068
- Gsn: (TS22, RT-PCR) PMID:16894625; (TS22, RNA in situ) PMID:14681479
- Cd27: (TS23, RNA in situ) PMID:21267068
- Gata1: (TS22, RNA in situ) PMID:14681479
- Lhx3: (TS22, RNA in situ) PMID:14681479
- Gja1: (TS23, immunohistochemistry) PMID:29107716; (TS20, immunohistochemistry) PMID:11934868; 7 more
- P4hb: (TS22, RNA in situ) PMID:14681479
- Lclat1: (TS19, RNA in situ) PMID:20503378
- Mtmr3: (TS21, RT-PCR) PMID:26586428
- Aoc3: (TS22, immunohistochemistry) PMID:18729210; (TS20, immunohistochemistry) PMID:18729210; 1 more
- Ak3: (TS22, RNA in situ) PMID:14681479
- Pdk3: (TS22, RNA in situ) PMID:14681479
- Syt13: (TS22, RNA in situ) PMID:14681479
- E2f4: (TS19, RT-PCR) PMID:19955219; (TS24, western) PMID:19955219; 15 more
- Nudc: (TS22, RNA in situ) PMID:14681479
- Galk1: (TS22, RNA in situ) PMID:14681479
- Dhfr: (TS22, RNA in situ) PMID:14681479
- Dhrs3: (TS22, RNA in situ) PMID:14681479
- 2010110K18Rik: (TS28, RT-PCR) PMID:34861058; (TS20, RT-PCR) PMID:34861058; 4 more
- Hprt1: (TS22, RNA in situ) PMID:14681479
- Stk25: (TS22, RNA in situ) PMID:14681479
- Acad9: (TS22, RNA in situ) PMID:14681479
- Hspb1: (TS19, immunohistochemistry) PMID:11032181
- Jph2: (TS22, RT-PCR) PMID:23715556; (TS27, RT-PCR) PMID:23715556; 4 more
- Ext2: (TS22, RNA in situ) PMID:14681479
- mt-Co3: (TS22, RNA in situ) PMID:14681479
- Ppp2r5c: (TS21, immunohistochemistry) PMID:24425002; (TS24, immunohistochemistry) PMID:24425002
- Adss1: (TS21, RNA in situ) PMID:8798436
- Kcnh7: (TS21, RNA in situ) PMID:14643686
- Cited1: (TS19, RT-PCR) PMID:31366290
- Atp5pb (ATP synthase peripheral stalk-membrane subunit b): (TS22, RNA in situ) PMID:14681479
- Prdm10 (PR domain containing 10): (TS21, immunohistochemistry) PMID:20132732
- H1f10: (TS23, RNA in situ) PMID:21267068
- Dlx5: (TS22, RNA in situ) PMID:14681479
- Pcsk1: (TS22, RNA in situ) PMID:14681479
- Calm1: (TS22, RNA in situ) PMID:14681479
- Pln: (TS28, RT-PCR) PMID:16985003; (TS28, RT-PCR) PMID:25640239; 7 more
- Cyp26b1 (cytochrome P450, family 26, subfamily b, polypeptide 1): (TS22, RNA in situ) PMID:14681479
- Septin7: (TS22, RNA in situ) PMID:14681479
- Pno1: (TS26, RNA in situ) PMID:23029399
- Fzd7: (TS22, RNA in situ) PMID:14681479
- Mlxipl: (TS22, RNA in situ) PMID:11230181
- Cpxm1: (TS22, RNA in situ) PMID:14681479
- Lamb1: (TS20, RNA in situ) PMID:8359228
- Ccn1 (cellular communication network factor 1): (TS22, RNA in situ) PMID:14681479
- Slx9: (TS22, RNA in situ) PMID:12466854
- Npepps: (TS22, RNA in situ) PMID:14681479
- Ptgs1: (TS22, RNA in situ) PMID:14681479
- Hars2: (TS23, RNA in situ) PMID:21267068
- Bmp2: (TS20, RNA in situ) PMID:17218603
- Adrb2: (TS27, RT-PCR) PMID:11448841
- Fmo2 (flavin containing monooxygenase 2): (TS28, RT-PCR) PMID:34092116; (TS22, RNA in situ) PMID:14681479
- Oat: (TS22, RNA in situ) PMID:14681479
- Ndn: (TS22, RNA in situ) PMID:14681479
- Kpna2: (TS22, RNA in situ) PMID:14681479
- Apold1: (TS23, RNA in situ) PMID:21267068
- Abcf2: (TS22, RNA in situ) PMID:14681479
- Zfp260 (zinc finger protein 260): (TS25, immunohistochemistry) PMID:16166646; (TS28, immunohistochemistry) PMID:16166646; 1 more
- Plpp3: (TS22, RNA in situ) PMID:14681479
- Ptgis: (TS22, RNA in situ) PMID:14681479
- Slc6a5 (solute carrier family 6 (neurotransmitter transporter, glycine), member 5): (TS23, RNA in situ) PMID:21267068
- Sult2b1: (TS22, RNA in situ) PMID:14681479
- Gins1: (TS22, RNA in situ) PMID:14681479
- Kcnv2: (TS28, RT-PCR) PMID:16985003; (TS25, RT-PCR) PMID:16985003; 1 more
- Homer1: (TS22, RNA in situ) PMID:14681479
- Hipk3: (TS23, RNA in situ) PMID:21267068
- Paxbp1: (TS22, RNA in situ) PMID:14681479; (TS22, RNA in situ) PMID:12466854
- Hoxa9 (homeobox A9): (TS22, RNA in situ) PMID:14681479
- Myl1: (TS24, RNase protection) PMID:8754853; (TS22, RNase protection) PMID:8754853; 7 more
- Fgfrl1: (TS23, RNA in situ) PMID:21267068
- Ntm (neurotrimin): (TS22, RNA in situ) PMID:14681479
- Kcnq1: (TS25, RT-PCR) PMID:16985003; (TS28, RT-PCR) PMID:16985003; 1 more
- Atp5f1d: (TS22, RNA in situ) PMID:14681479
- Igfbpl1: (TS22, RNA in situ) PMID:14681479; (TS22, RNA in situ) PMID:17953485
- Tbx3: (TS23, immunohistochemistry) PMID:29107716; (TS28, RT-PCR) PMID:29107716
- Galnt18: (TS22, RNA in situ) PMID:14681479
- Ca9: (TS19, immunohistochemistry) PMID:16719910; (TS20, immunohistochemistry) PMID:16719910; 1 more
- Abcc9: (TS28, RT-PCR) PMID:16985003; (TS22, RNA in situ) PMID:14681479; 2 more
- Prodh2: (TS22, RNA in situ) PMID:14681479
- Cox6c: (TS22, RNA in situ) PMID:14681479
- Ephb3: (TS24, RNA in situ) PMID:7478528
- Pkia: (TS22, RNA in situ) PMID:14681479
- Pmel: (TS22, RNA in situ) PMID:14681479
- Col13a1: (TS20, RNA in situ) PMID:18481090
- Efnb3: (TS22, RNA in situ) PMID:17953485; (TS22, RNA in situ) PMID:14681479
- Pfkfb2 (6-phosphofructo-2-kinase/fructose-2,6-biphosphatase 2): (TS22, RNA in situ) PMID:14681479
- Larp1: (TS19, RT-PCR) PMID:31366290
- Hunk: (TS22, RNA in situ) PMID:12466854
- Adcy1: (TS22, RNA in situ) PMID:14681479
- Sfrp2: (TS22, RNA in situ) PMID:14681479
- Col4a1: (TS22, RNA in situ) PMID:14681479; (TS20, RNA in situ) PMID:8359228
- Sgca: (TS26, RNA in situ) PMID:25091331; (TS21, RNA in situ) PMID:25091331; 3 more
- Lama1: (TS20, immunohistochemistry) PMID:8573717
- Smyd1: (TS20, RT-PCR) PMID:20305823; (TS24, RT-PCR) PMID:20305823; 4 more
- Gnai2: (TS22, RNA in situ) PMID:14681479
- Ndufs2: (TS22, RNA in situ) PMID:14681479
- Rara: (TS22, RNA in situ) PMID:14681479
- Fhl1: (TS22, RNA in situ) PMID:14681479
- Etfdh: (TS22, RNA in situ) PMID:14681479
- Top2a: (TS22, RNA in situ) PMID:14681479
- Dusp9: (TS22, RNA in situ) PMID:14681479
- Ccl7: (TS23, RNA in situ) PMID:21267068
- Sucla2: (TS22, RNA in situ) PMID:14681479
- Eno2: (TS22, RNA in situ) PMID:14681479
- Ndufb9: (TS22, RNA in situ) PMID:14681479
- Sertad4b: (TS22, RNA in situ) PMID:14681479
- Arhgap11a: (TS22, RNA in situ) PMID:14681479
- Frmd5 (FERM domain containing 5): (TS23, RNA in situ) PMID:21267068
- Grk5: (TS28, knock-in reporter)
- Mccc1 (methylcrotonoyl-Coenzyme A carboxylase 1 (alpha)): (TS22, RNA in situ) PMID:14681479
- Csrp1: (TS28, northern) PMID:9815145; (TS22, RNA in situ) PMID:14681479; 1 more
- Cyc1: (TS22, RNA in situ) PMID:14681479
- Fzd2: (TS20, RNA in situ) PMID:11303904; (TS22, RNA in situ) PMID:17953485; 1 more
- Thra: (TS22, RNA in situ) PMID:14681479
- Ndufb7: (TS22, RNA in situ) PMID:14681479
- Gys1: (TS22, RNA in situ) PMID:14681479
- Tmem161a: (TS23, RNA in situ) PMID:21267068
- Chd2: (TS22, RNA in situ) PMID:14681479
- Myl2: (TS23, RNA in situ) PMID:8506363; (TS23, RNA in situ) PMID:21267068; 15 more
- Pthlh: (TS20, RNA in situ) PMID:8840192
- Tmod1: (TS23, RNA in situ) PMID:21267068
- Tmsb4x: (TS20, RNA in situ) PMID:15565145
- Klk8 (kallikrein related-peptidase 8): (TS20, RNA in situ) PMID:9487112; (TS23, RNA in situ) PMID:21267068
- Mtus1: (TS19, immunohistochemistry) PMID:24288149
- Ackr5: (TS23, RNA in situ) PMID:21267068
- Mmp9: (TS22, immunohistochemistry) PMID:17412577
- Smpx: (TS23, RNA in situ) PMID:21267068; (TS22, RNA in situ) PMID:14681479
- Rgs12: (TS21, immunohistochemistry) PMID:16145674
- Plcd3: (TS22, RNA in situ) PMID:14681479
- Postn: (TS20, immunohistochemistry) PMID:18040074
- Gpd2: (TS22, RNA in situ) PMID:14681479
- Plpp1: (TS22, RNA in situ) PMID:14681479
- Chst8 (carbohydrate sulfotransferase 8): (TS23, RNA in situ) PMID:21267068
- Cbll1: (TS23, RNA in situ) PMID:21267068
- Mir486: (TS27, RT-PCR) PMID:20142475; (TS28, northern) PMID:20142475; 1 more
- Mga: (TS20, knock-in reporter) PMID:29066359
- Drd2: (TS22, RNA in situ) PMID:14681479
- Kcna4: (TS27, RT-PCR) PMID:16985003; (TS28, RT-PCR) PMID:16985003; 1 more
- Uqcr11: (TS22, RNA in situ) PMID:14681479
- Ube2dnl2: (TS23, RNA in situ) PMID:21267068
- Qrfprl: (TS22, RNA in situ) PMID:14681479
- Vdac2 (voltage-dependent anion channel 2): (TS22, RNA in situ) PMID:14681479
- Kcnj2: (TS28, RT-PCR) PMID:16985003; (TS25, RT-PCR) PMID:16985003; 3 more
- Adipor1: (TS23, RNA in situ) PMID:15939384; (TS20, RNA in situ) PMID:15939384
- Csnk2a1 (casein kinase 2, alpha 1 polypeptide): (TS21, RNA in situ) PMID:17954558
- Ppp2r3a: (TS23, RNA in situ) PMID:21267068
- Slc35h1: (TS22, RNA in situ) PMID:14681479
- Cox6a1: (TS22, RNA in situ) PMID:14681479
- Tgfb3: (TS23, RNA in situ) PMID:12815630; (TS20, RNA in situ) PMID:12815630; 1 more
- Serpinf1: (TS22, RNA in situ) PMID:14681479
- Asb4: (TS22, RNA in situ) PMID:14681479
- Myl4: (TS23, RNA in situ) PMID:21267068
- Soat1: (TS22, RNA in situ) PMID:14681479
- Kcnk3: (TS28, RT-PCR) PMID:16985003; (TS27, RT-PCR) PMID:16985003; 1 more
- Ak4: (TS22, RNA in situ) PMID:14681479
- Bmpr1a: (TS22, RNA in situ) PMID:14681479
- Ddah2: (TS22, RNA in situ) PMID:14681479
- Efna2: (TS22, RNA in situ) PMID:14681479
- Gars1: (TS22, RNA in situ) PMID:14681479
- Drd1: (TS22, RNA in situ) PMID:14681479
- Acsl3: (TS22, RNA in situ) PMID:14681479
- Tbr1: (TS22, RNA in situ) PMID:14681479
- Ext1: (TS22, RNA in situ) PMID:14681479
- Pafah1b1: (TS22, RNA in situ) PMID:14681479
- Dip2a: (TS22, RNA in situ) PMID:14681479
- Ackr3: (TS23, RNA in situ) PMID:21267068
- Copg1 (coatomer protein complex, subunit gamma 1): (TS22, RNA in situ) PMID:14681479
- Hcn2 (hyperpolarization-activated, cyclic nucleotide-gated K+ 2): (TS27, RT-PCR) PMID:16985003; (TS25, RT-PCR) PMID:16985003; 2 more
- Lbp: (TS23, RNA in situ) PMID:21267068
- Gpi1 (glucose-6-phosphate isomerase 1): (TS22, RNA in situ) PMID:14681479
- Pdha1: (TS22, RNA in situ) PMID:14681479
- Mapk1: (TS21, western) PMID:15582777; (TS22, RNA in situ) PMID:14681479
- Bvht: (TS24, RT-PCR) PMID:31678627; (TS26, RT-PCR) PMID:31678627; 4 more
- Dusp14: (TS22, RNA in situ) PMID:14681479
- Grin1 (glutamate receptor, ionotropic, NMDA1 (zeta 1)): (TS22, RNA in situ) PMID:17953485; (TS22, RNA in situ) PMID:14681479
- Fendrr: (TS20, RT-PCR) PMID:31678627; (TS27, RT-PCR) PMID:31678627; 4 more
- Gm3099: (TS23, RNA in situ) PMID:21267068
- Gli2 (GLI-Kruppel family member GLI2): (TS19, immunohistochemistry) PMID:19654211
- Cldn14: (TS22, RNA in situ) PMID:12466854
- Ubr4: (TS22, RNA in situ) PMID:14681479
- Ngfr: (TS22, RNA in situ) PMID:14681479
- Adcyap1r1: (TS23, RNA in situ) PMID:21267068
- Atp5pd (ATP synthase peripheral stalk subunit d): (TS22, RNA in situ) PMID:14681479
- Pkn3: (TS23, RNA in situ) PMID:21267068
- Itga4: (TS22, RNA in situ) PMID:14681479; (TS23, RNA in situ) PMID:21267068
- Rpp25: (TS22, RNA in situ) PMID:14681479
- Elf4: (TS22, RNA in situ) PMID:14681479
- Adk (adenosine kinase): (TS22, RNA in situ) PMID:14681479
- Hspb7 (heat shock protein family B (small) member 7): (TS22, RNA in situ) PMID:14681479; (TS23, RNA in situ) PMID:21267068
- Ywhae: (TS22, RNA in situ) PMID:14681479
